ABC-type heme transporter activity
Drosophila melanogaster, Gene Ontology annotations

Catalysis of the reaction: ATP + H2O + heme(in) = ADP + phosphate + heme(out).

Identifier: GO:0015439
Synonyms: ATP-dependent heme transmembrane transporter activity; haem-transporting ATPase activity; heme-transporting ATPase activity
Parent terms: is a heme transmembrane transporter activity; is a ABC-type transporter activity
Aspect: molecular function
Evidence codes: IBA biological aspect of ancestor; IDA direct assay; IEA electronic annotation

Genes annotated directly (3):
- CG7627 (uncharacterized protein): enables, IDA PMID:35655259
- Hmt-1 (Heavy metal tolerance factor 1): enables, IEA; IBA
- Mrp5 (Multidrug resistance protein 5): enables, IDA PMID:35655259
